Organism: Homo sapiens
Source: miEAA, miRTarBase mature

microRNAs (9):
hsa-miR-98-5p, hsa-miR-186-5p, hsa-miR-218-5p, hsa-miR-615-3p, hsa-miR-16-5p, hsa-miR-215-5p, hsa-miR-192-5p, hsa-miR-125b-5p, hsa-miR-124-3p

microRNA set: PABPC4
